Organism: Homo sapiens
Source: ChEA3 tissue library, breast
Content: genes co-expressed with the factor in samples of this tissue

Co-expressed genes (300):
TNRC18P1, AFF3, TBC1D9, LRP2, PRKACB, PBX1, GASK1B, RERE, DNAJC12, PTPRT, FRY, ERBB4, AKR7A3, TBX3, NOSTRIN, RABEP1, BHLHE40, TCEA3, TPRG1, DNALI1, SALL2, RCOR3, SMOC2, MRTFB, KIAA0319L,
GPRIN3, DDX17, HHAT, CAPN13, SETBP1, VAV3, PER3, BTG2, CGNL1, C4A, CERS4, LRIG1, ELAPOR1, C4B, ITPR1, MAGED2, STK32B, LMX1B, HPN, DCLK1, ENPP5, IKBKB, FAM234B, TTC6, SYT13,
BMPR1B, NUMA1, SELENOP, IRX5, RAI2, PTPRN2, TRAF5, FCGRT, GLI3, CPB1, BCL9, BCAM, SLC22A17, SLC44A4, CACNA2D2, NCOA1, MTMR10, DCAF8, CPE, BTRC, TMEM25, PRR12, RPL35AP31, AL049829.1, PTPRD,
CLSTN2, SLC35E2B, KANSL3, RERG, PHF12, TFAP2B, MBD6, PDE3A, MCF2L, TMEM8B, FSIP1, AGTR1, NFATC4, EVL, RGL2, GRIA2, KIAA0040, ZNF853, CIRBP, LRRN2, ITGA1, KDM4B, GUSBP9, MXRA5, RORC,
R3HDM2, CTSO, EFHD1, UBXN10, GP2, ARSD, IQGAP2, SARM1, SHROOM3, RGS5, SMARCA2, LPGAT1, C4B_2, CISH, TMEM47, IFT140, KIF12, RP4-730D4.1, LDLRAD4, RAPGEF4, PPP2R5A, CCNG2, EFCC1, SKAP1, SPRED2,
CHDH, MAGI1, LUM, MAGI3, FGF10, ADD1, C1orf21, AC005077.14, TSPOAP1, CPEB2, PDGFD, KAT6B, PCM1, FAAH, BICRAL, AZGP1, GLUL, TMC4, TCF4, C2CD5, NUCB2, SYNGAP1, SRRM2, FBXL7, ZNF552,
BBS1, THSD4, HOXB5, ARFGEF3, IGSF21, MAPT, MGAT4A, MAOB, MYB, POLI, HIP1, PRR15, ECHDC2, KCNJ3, C1orf115, CPLX1, PARD3B, WDR19, CCDC126, VAMP2, KCNE4, CASZ1, DTX3, ARHGAP32, ZFX,
IRF2BP2, ETNK1, ZSCAN18, SELENON, FAM110B, KIF13B, ARID1B, CTSF, LGALS8, LPAR6, KIAA1217, NAT1, TP53BP1, P4HTM, SPG11, CPA3, NEIL1, HCAR1, TM4SF18, SPARCL1, NOVA1, ACE, MARF1, PDZRN4, UNC5C,
TNRC6C, TNFRSF14, PHF21B, NIBAN1, CH17-64J14.4, CDON, LPP, IQSEC2, PRR36, SNRNP70, DUSP16, AR, NKD1, CELSR1, NISCH, ARHGEF11, FARP1, SLC7A8, SRARP, AP000322.53, CH507-396I9.3, ACOX2, SFRP2, BEX4, AL050303.11,
ECM1, C20orf96, PLCD4, OLFML1, DCAF10, IGF2, NEK11, CHAD, CHGB, CACNA1C, PPP1R12B, PHF8, KCNMA1, PIGQ, MAP3K12, ASPN, CBX7, HID1, ZMAT1, PAXIP1, TMEM198B, PRKG1, ANKRD30A, MAP3K1, CD302,
GALNT16, SNRK, NFIA, HDAC6, TMEM26, ZNF652, XBP1, FGL2, CYB5A, NHLRC4, FBXL5, GDI1, ZNF423, MED12, KAT6A, ELOVL5, LRRC37A2, PTPRB, TCF12, TMEM144, MAN2A2, RNASE4, ZNF444, CYP4Z2P, PALD1,
RHOB, ZBTB18, CPLX2, ASAH1, HEYL, CPEB4, PPFIBP2, RP11-497H16.5, MARCHF8, TCIM, ZNF512, CFAP44, TTC3, THNSL2, SLC2A10, AEBP1, RETREG1, PREX2, PLA2G6, ALDH1A1, C16orf86, TMEM150C, MTCL2, TRPM4, SLC43A1

Transcription factor: DACH1 (dachshund family transcription factor 1)
